Organism: Homo sapiens
Source: Enrichr library Orphanet Augmented 2021
Set type: genes associated with a disease
Resource: http://www.orphadata.org/

Genes (102):
- RILP (Rab interacting lysosomal protein)
- IGHG4 (immunoglobulin heavy constant gamma 4 (G4m marker))
- ATG16L2 (autophagy related 16 like 2)
- IGLC1 (immunoglobulin lambda constant 1)
- IGHG1 (immunoglobulin heavy constant gamma 1 (G1m marker))
- NAPRT (nicotinate phosphoribosyltransferase)
- IGLL5 (immunoglobulin lambda like polypeptide 5)
- FES (FES proto-oncogene, tyrosine kinase)
- PLVAP (plasmalemma vesicle associated protein)
- SIPA1 (signal-induced proliferation-associated 1)
- LRCH4 (leucine rich repeats and calponin homology domain containing 4)
- BTNL8 (butyrophilin like 8)
- B3GNT8 (UDP-GlcNAc:betaGal beta-1,3-N-acetylglucosaminyltransferase 8)
- LGALS9 (galectin 9)
- IGLC3 (immunoglobulin lambda constant 3 (Kern-Oz+ marker))
- IGHG3 (immunoglobulin heavy constant gamma 3 (G3m marker))
- CEBPA (CCAAT enhancer binding protein alpha)
- TEPSIN (TEPSIN adaptor related protein complex 4 accessory protein)
- CFD (complement factor D)
- HK3 (hexokinase 3)
- TOM1 (target of myb1 membrane trafficking protein)
- CD14 (CD14 molecule)
- CSF1R (colony stimulating factor 1 receptor)
- PARP10 (poly(ADP-ribose) polymerase family member 10)
- NUCB1 (nucleobindin 1)
- APOBR (apolipoprotein B receptor)
- TPSB2 (tryptase beta 2)
- IGKC (immunoglobulin kappa constant)
- SIDT2 (SID1 transmembrane family member 2)
- FCGRT (Fc gamma receptor and transporter)
- VPS51 (VPS51 subunit of GARP complex)
- MYO15B (myosin XVB)
- SCARF1 (scavenger receptor class F member 1)
- KCNQ1 (potassium voltage-gated channel subfamily Q member 1)
- SPSB3 (splA/ryanodine receptor domain and SOCS box containing 3)
- PGGHG (protein-glucosylgalactosylhydroxylysine glucosidase)
- AOC3 (amine oxidase copper containing 3)
- TPSAB1 (tryptase alpha/beta 1)
- STAB1 (stabilin 1)
- MKNK2 (MAPK interacting serine/threonine kinase 2)
- CSF2RB (colony stimulating factor 2 receptor subunit beta)
- CTDSP1 (CTD small phosphatase 1)
- MPEG1 (macrophage expressed 1)
- SIGLEC1 (sialic acid binding Ig like lectin 1)
- FOLR2 (folate receptor beta)
- ZBTB7B (zinc finger and BTB domain containing 7B)
- TMEM176A (transmembrane protein 176A)
- ACADS (acyl-CoA dehydrogenase short chain)
- GIMAP6 (GTPase, IMAP family member 6)
- RNASE1 (ribonuclease A family member 1, pancreatic)
- TYMP (thymidine phosphorylase)
- ADCY4 (adenylate cyclase 4)
- OXER1 (oxoeicosanoid receptor 1)
- VWF (von Willebrand factor)
- GSTK1 (glutathione S-transferase kappa 1)
- HEXD (hexosaminidase D)
- CIMAP1B (ciliary microtubule associated protein 1B)
- IGHG2 (immunoglobulin heavy constant gamma 2 (G2m marker))
- IGLC2 (immunoglobulin lambda constant 2)
- PNPLA2 (patatin like domain 2, triacylglycerol lipase)
- MS4A4A (membrane spanning 4-domains A4A)
- TCIRG1 (T cell immune regulator 1, ATPase H+ transporting V0 subunit a3)
- NADK (NAD kinase)
- ARHGAP27 (Rho GTPase activating protein 27)
- IGHA2 (immunoglobulin heavy constant alpha 2 (A2m marker))
- AGPAT2 (1-acylglycerol-3-phosphate O-acyltransferase 2)
- ACVRL1 (activin A receptor like type 1)
- TMEM150B (transmembrane protein 150B)
- NHERF4 (NHERF family PDZ scaffold protein 4)
- CLEC3B (C-type lectin domain family 3 member B)
- ENGASE (endo-beta-N-acetylglucosaminidase)
- CPA3 (carboxypeptidase A3)
- VPS28 (VPS28 subunit of ESCRT-I)
- SLC27A3 (solute carrier family 27 member 3)
- CLEC10A (C-type lectin domain containing 10A)
- MYO7B (myosin VIIB)
- RNPEPL1 (arginyl aminopeptidase like 1)
- TMEM120A (transmembrane protein 120A)
- CLDN5 (claudin 5)
- SPI1 (Spi-1 proto-oncogene)
- TMEM176B (transmembrane protein 176B)
- XPNPEP2 (X-prolyl aminopeptidase 2)
- DGAT1 (diacylglycerol O-acyltransferase 1)
- ITLN1 (intelectin 1)
- VSIG4 (V-set and immunoglobulin domain containing 4)
- MAN2C1 (mannosidase alpha class 2C member 1)
- CD93 (CD93 molecule)
- LILRB5 (leukocyte immunoglobulin like receptor B5)
- ACAA1 (acetyl-CoA acyltransferase 1)
- PECAM1 (platelet and endothelial cell adhesion molecule 1)
- GIMAP8 (GTPase, IMAP family member 8)
- TYROBP (transmembrane immune signaling adaptor TYROBP)
- SLC49A3 (solute carrier family 49 member 3)
- C1QB (complement C1q B chain)
- IGHA1 (immunoglobulin heavy constant alpha 1)
- C1QC (complement C1q C chain)
- CCL21 (C-C motif chemokine ligand 21)
- HSPA7 (heat shock protein family A (Hsp70) member 7 (pseudogene))
- FHIP1B (FHF complex subunit HOOK interacting protein 1B)
- C1QA (complement C1q A chain)
- ARSA (arylsulfatase A)
- MAP3K11 (mitogen-activated protein kinase kinase kinase 11)

Gene set: Congenital chronic diarrhea with protein-losing enteropathy ORPHA:329242
